Organism: Homo sapiens
Source: Gene Ontology annotations
Aspect: molecular function
Evidence codes: IEA electronic annotation; TAS traceable author statement

Genes annotated directly (2):
- ASGR1: enables, TAS PMID:8439566; IEA
- ASGR2: enables, TAS PMID:3863106

GO term: asialoglycoprotein receptor activity
Receiving an asialoglycoprotein, and delivering the asialoglycoprotein into the cell via endocytosis. An asialoglycoprotein is a plasma glycoproteins from which the terminal sialic acid residue on their complex carbohydrate groups has been removed. The asialoglycoprotein receptor recognizes the terminal galactose and N-acetylgalactosamine units of the asialoglycoprotein, the receptor-ligand complex is internalized and transported to a sorting organelle where disassociation occurs before the receptor is recycled to the cell membrane.
Identifier: GO:0004873
Parent terms: is a cargo receptor activity
